Organism: Homo sapiens
Source: Harmonizome dataset PFOCR Pathway Figure Associations 2024
Set type: pathway
Association: protein-pathway associations extracted from figures in published literature
Measurement: association by literature curation

Genes (13):
- APC (APC regulator of Wnt signaling pathway)
- CCND1 (cyclin D1)
- CD44 (CD44 molecule (IN blood group))
- CDH1 (cadherin 1)
- CDH2 (cadherin 2)
- CTNNB1 (catenin beta 1)
- SMAD2 (SMAD family member 2)
- SMAD3 (SMAD family member 3)
- SMAD4 (SMAD family member 4)
- STAT3 (signal transducer and activator of transcription 3)
- TGFBR2 (transforming growth factor beta receptor 2)
- ZEB1 (zinc finger E-box binding homeobox 1)
- ZEB2 (zinc finger E-box binding homeobox 2)

Gene set: PMC11008420__F2
MicroRNAs: A novel signature in the metastasis of esophageal squamous cell carcinoma (Pathway Figure Optical Character Recognition, )
Study: PMC11008420
Link: https://pfocr.wikipathways.org/figures/PMC11008420__F2.html
